Organism: Homo sapiens
Source: Enrichr library DisGeNET
Set type: genes associated with a disease
Resource: https://www.disgenet.org

Genes (10):
- CARD8 (caspase recruitment domain family member 8)
- MEFV (MEFV innate immunity regulator, pyrin)
- NLRC4 (NLR family CARD domain containing 4)
- NLRP12 (NLR family pyrin domain containing 12)
- NLRP3 (NLR family pyrin domain containing 3)
- PSTPIP1 (proline-serine-threonine phosphatase interacting protein 1)
- TNFAIP3 (TNF alpha induced protein 3)
- TNFRSF11A (TNF receptor superfamily member 11a)
- TNFRSF1A (TNF receptor superfamily member 1A)
- XIAP (X-linked inhibitor of apoptosis)

Set: Hereditary Autoinflammatory Diseases
